Organism: Homo sapiens
Source: Gene Ontology annotations
Aspect: molecular function
Evidence codes: IBA biological aspect of ancestor; IC inferred by curator; IDA direct assay; IEA electronic annotation; IMP mutant phenotype; IPI physical interaction; ISS sequence or structural similarity; NAS non-traceable author statement

Genes annotated directly (9):
- SRSF3 (serine and arginine rich splicing factor 3): enables, IMP (has output RNAcentral:URS00002F8148_9606; has output RNAcentral:URS00003B7674_9606; part of primary miRNA processing) PMID:33664453
- EZH2 (enhancer of zeste 2 polycomb repressive complex 2 subunit): enables, IEA
- PUS10 (pseudouridine synthase 10): enables, IDA (occurs in nucleus) PMID:31819270
- DGCR8 (DGCR8 microprocessor complex subunit): enables, IDA PMID:24910438; IBA; IEA
- SRF (serum response factor): enables, ISS; IEA
- SMAD1 (SMAD family member 1): enables, IEA
- DROSHA (drosha ribonuclease III): enables, NAS PMID:15574589; IPI with RNAcentral:URS000034B6F5_9606 (has input RNAcentral:URS000034B6F5_9606) PMID:31507089; IEA
- DDX5 (DEAD-box helicase 5): enables, IDA (occurs in pulmonary artery; occurs in vascular associated smooth muscle cell; has input RNAcentral:URS000018AA08_9606) PMID:18548003
- STAT3 (signal transducer and activator of transcription 3): enables, IPI with RNAcentral:URS000034B6F5_9606 (part of negative regulation of primary miRNA processing; has input RNAcentral:URS000034B6F5_9606) PMID:31507089

Complexes and other annotated entities (1):
- Microprocessor complex: enables, IC PMID:15574589

GO term: primary miRNA binding
Binding to a primary microRNA (pri-miRNA) transcript, an RNA molecule that is processed into a short hairpin-shaped structure called a pre-miRNA and finally into a functional miRNA. Both double-stranded and single-stranded regions of a pri-miRNA are required for binding.
Identifier: GO:0070878
Synonyms: pri-miRNA binding; primary microRNA binding
Parent terms: is a RNA binding
